# CCNT2 (cyclin T2)

Organism: Homo sapiens
Source: ChIP-Atlas target genes
Method: ChIP-seq peaks within 1 kb of the transcription start site, averaged over public experiments; at most 1,000 genes are listed

Genes ranked by mean peak score (1000):
ANK1, PPOX, TAL1, LYL1, HMX3, DNAJB2, RFX1, HERC1, ADARB1, TMPPE, GLB1, USP9X, GP1BB, ASIC4, RIPOR3, CARHSP1, PRAME, SNAP29, PI4KA, MRPL40, HIRA, LBR, VILL, ARL8B, KEAP1,
SYNRG, POMZP3, SACK1A, KMT2E, RTL10, GNB1L, ADNP, CAT, CRKL, B3GALT4, WASL, TFR2, NUP214, SLC25A40, DBF4, FAM3C, SDE2, USP32, DDI2, PPM1F, SPTB, DHRS13, HMBS, MARCHF2, TRIB3,
SLFN14, MAPK1, NR1D2, NKIRAS1, PHF19, SMIM14, PABPC4, TRMT2A, RANBP1, SIRT1, GSE1, G0S2, HES1, GYPB, PXT1, KCTD20, VWA7, DGCR8, MKRN2, DDX59, RAD23A, POR, PRKAR2B, SYCE2, SKIL,
SPATA9, RHOBTB3, SEC13, PHF1, KLF11, SGK1, LSM14B, ATG4D, SLC16A1, GYPE, IL1R1, GYPA, ANO10, ABHD5, BTNL10P, OSR2, EIF2D, CCNL1, ODAD1, TBL1X, VARS1, TOP3B, TBC1D5, PTP4A2, C6orf47,
CMTR1, ZNF341, HNRNPU, ST6GAL1, CMIP, KDM1A, XRN1, TRNAU1AP, TIGAR, CCDC88A, NFAT5, SMPD1, KDM7A, NRAS, CUL7, PRKRIP1, MTF2, TRPM7, SUMF2, NBEAL2, RUNX1T1, DYRK3, ARRDC3, DGCR6L, SCRIB,
BAX, ACTB, NFE2, WSB1, KATNA1, COX5A, SYPL1, PSMG1, ABCF1, YPEL1, WDFY1, FOXO6, USP6NL, EPRS1, BCAP29, PARP1, FAM53C, DNAJC11, DAB2, CDC25C, CAPN2, GET4, ZNF3, SYP, SUSD1,
DNAJB1, GCLM, SLC25A13, DNM1, CIZ1, TP53BP2, PPFIA4, DHRS12, THAP7, NFE2L2, GNPDA1, PDE8A, HMGN2, NAMPT, DRAP1, C11orf68, CAPNS1, EIF4H, ID3, COMT, INTS15, ACVR1, BHLHE40, STAT1, PRR5,
BNIP3, TUBB2A, GSTP1, TDRD7, ZNF425, ZNF398, STRADA, ZNF76, HS1BP3, CA1, CSRNP1, NXF1, LRRC37A3, DCK, STMN1, ZER1, PGRMC2, MAPK8IP3, RHOT2, UPF3A, ZNF786, TAGLN2, SLC6A9, SNX18, PICALM,
UBE2K, MAPK6, XYLB, CPEB1, LNPK, SERPINB9, LIN9, SURF6, GPSM3, DBI, C2orf76, CELF1, DYNLT2B, SLC25A39, TMEM181, RRP1, LYNX1-SLURP2, LYNX1, FASTK, PI16, UBA52, TSEN15, PPP1R3E, KMT2C, GORASP2,
ZDHHC12, ASPSCR1, MARCHF8, PLEKHF2, GALNT11, TPK1, FKBP8, SLC39A13, ADCK5, DDAH2, HSPA1B, EEF2K, VPS26C, SAR1A, S100Z, SRSF4, TRAF4, DNAJB12, IMMP2L, TBL2, SLC71A1, USP42, RALGDS, TESMIN, NADK,
HTR5A, RAD51AP2, NUP188, DOLK, C3orf86P, SPI1, FOSL1, PXMP2, POLE, FNIP1, SPG21, PRDX1, PDPR, MAD2L2, INO80C, ERI1, ADAM17, TMEM14B, SCAF8, CDKN2C, VPS13D, SPEN, LZTR1, EDEM1, NSFL1C,
AMDHD2, STMP1, SLC25A16, LPIN2, SCAP, HSPA1L, HSPA1A, CYRIB, STEAP3, DPY19L4, CTNNB1, ZC3H18, TAF12, STOML1, HILPDA, INSIG1, TMEM52, PHETA1, FLOT1, FAF1, SCAND1, ATAD2B, PDIK1L, P4HA1, OLFM2,
MAPK8, CBLL1, BLMH, BICD1, PRELID2, LSM2, JUND, DIP2A, PROS1, FAM149B1, ECD, ANKRD12, PCGF5, IBA57, SNX24, PURB, SOCS2, N4BP3, CD320, MAST2, SRRM3, MPC2, DCAF6, TBL3, MSH5,
CD63, KLHL12, PTBP3, NUCKS1, VWDE, UCHL5, RO60, RNF168, MTRNR2L8, KIF21A, HSP90AB1, TRIM62, TXNIP, POFUT1, PLAGL2, AVPI1, YARS1, S100PBP, DNAJB4, TMEM222, RCE1, TJP3, SET, NDUFV2, FBXW2,
SLC27A4, PNMT, KLHL21, HIP1, CAPRIN1, PRELID3A, ESYT2, ZBTB12, VPS37D, RASA4B, PTCD1, MAN2A2, CPSF4, RNF11, DIDO1, CALM1, IMPDH2, GALE, NELFB, DCAF10, CSPP1, B4GALT7, SIX5, CNOT6, ATP6V0D1,
AUNIP, QTMAN, GLUL, ATXN7L1, ASB6, SLX9, ZCCHC4, MTCH1, YTHDF2, SETD5, SAMD11, NR4A1, BTBD1, LAMP1, CIPC, RASSF5, C5orf24, ANKRD31, SREBF2, GET1-SH3BGR, GET1, CYSTM1, CASS4, SLBP, INKA2,
DDX20, CISD3, SLC45A4, SLC25A33, R3HCC1, PUM2, HSDL1, GXYLT1, DNAAF1, PPP2R5A, COXFA4, HNRNPL, GARS1, BLTP3A, DNPH1, SLC12A4, CFAP410, TFRC, SOCS3, GEMIN8, POFUT3, OSBPL9, ORC5, UBE2L3, RLF,
ZC2HC1C, VPS28, SGO1, ANKRD50, ACYP1, MCOLN1, DHDDS, CCDC7, GATAD2A, AFF4, SRF, FOXO3, WASHC4, MDM2, LARS2, DCLRE1B, AP4B1, SH2B3, SARAF, RABL2B, PLD3, C19orf47, MTHFR, HSPB1, CLCN6,
SQSTM1, MGAT4B, SAMD4A, NCOA3, CLUH, SLC16A3, KIAA0513, FBXO42, ZBTB40, PKD2L2, DIAPH1, NCBP3, COQ8A, BBLN, OTUD7B, MRGPRE, MAZ, HM13, TMEM9, MAP1LC3B, FBXO31, OST4, DNAJC9, AXL, ARHGEF1,
TBCCD1, POLR1E, SERPINB1, DMTN, VARS2, TRPC4AP, STK17A, GOLGA1, RIMBP3C, RIMBP3B, RRAGC, RAP1GAP, EIF2AK1, BCR, SKIC2, NELFE, AURKAIP1, ATP6V1C1, ZC3H3, STX18, SP1, ZNF446, RFESD, PLD6, AKIRIN1,
USP20, PNRC1, LRRC59, CRBN, C9orf78, MYADM, ALAD, ZNF318, EIF1, COG2, TUBB, SUPT3H, SOAT1, GPCPD1, RMC1, IL40, SDF2L1, PEX3, KHK, CDC73, ADAT2, SFT2D2, PNPLA8, KCNH2, GTF2H2C,
GTF2H2, TMEM41A, MTG1, ASXL2, AHI1, DPH7, CHST11, RAC1, FBRS, PRICKLE4, FRS3, CPOX, STK4, ZNF746, SSNA1, HNRNPF, FOSB, BSG, ANAPC2, PSMD8, GFER, ABCF3, PRKAB2, CHD1L, VPS13C,
FAM8A1, SERTAD3, ADPRS, CHAF1B, SREK1, RMND5B, H2BC26, H2AC25, UROD, KANSL3, ACOX3, FAF2, CNOT10, UNK, SCAF1, RPL35, NUF2, DYNC2I2, ARPC5L, RNF7, PPIA, VPS26A, VGF, VCPKMT, SSBP2,
MTCH2, CLTC, PSAP, MRFAP1, KCTD18, SRP9, RSAD1, ARFGAP2, ZNF410, WIZ, LUC7L2, CAPZA2, BPTF, RHEB, FBXW5, C8G, LRRC71, DRC8, ZSCAN31, PHF3, MATCAP2, G6PC3, BIRC2, ARID1A, ANLN,
MKLN1, KIF2A, HOXB9, ABCB10, VAMP4, PLEKHG4, IRF1, TBC1D13, MAPKAPK3, CISH, PDF, MOB1B, CPSF1, BCL7B, ZNF510, RBM15, RABGAP1L, URB2, TAF5L, MOB4, TRAM1, MFAP3L, FAM53B, ANKRD40, PTP4A1,
SIAH1, PPP1R3B, NBPF1, LARP1, STRN, SPRYD4, ATP6V0B, ZDHHC5, PGAM5, TEX9, RFX7, GTF2H2C_2, TACC1, METAP1, ASL, SNX19, TAOK2, PPP1R15B, METTL5, LUC7L3, ERRFI1, TSPAN10, SLC37A3, NPLOC4, METTL26,
VAPA, ETFBKMT, DUSP22, MTRES1, ACER3, ZBTB37, VPS37B, UBC, ERBIN, ATXN7L2, ADK, ST3GAL5, RAD50, KAT6A, GPR3, YBX1, VPS9D1, TMEM37, SEC22C, NKTR, MLLT10, EP400, SPIRE2, HIPK3, ZMIZ1,
TMEM259, ACACA, TSKU, SLC25A1, JMY, AGO3, SYDE2, RASA4, PIAS4, CLK3, CEMP1, TTC4, TPM1, RABL6, RABGGTA, MYCBP, MINDY2, IER5, GP6, GABARAP, TTPAL, NOTCH2NLC, ATMIN, VPS4A, NAB1,
IQUB, H4C11, ARID2, TRIB1, TMEM60, TLK1, PHTF2, PER3, KDM3B, AP1S1, TGIF1, SIK2, RAD9A, LRRC37B, CCDC57, TM7SF3, MYO1D, MCUR1, FLOT2, FAM227B, DTWD1, CR1L, SMIM8, RRP8, ILK,
RAI14, R3HDM2, CUL9, TBX19, ST3GAL3, RTF2, POLE3, KMT2A, XTBD1, C9orf43, XPO5, TDP2, RHBDF1, POLH, NAPA, CTCF, ATF3, ACOT13, RIMBP3, ME1, ELF2, USP36, TPBGL, SEPTIN5, PLEKHA3,
MYL12A, AFF1, SNUPN, PAQR7, MYO18A, DPP9, ASCC1, ANAPC16, PRMT3, KLF6, BLTP2, FOXJ3, SNX3, SLC33A1, MON2, GUK1, SLC2A1, RNF141, PLAAT3, MICAL2, MAN1A2, C7orf25, BCL6, ZNF575, SNX14,
SDCBP, GDPD5, EXOC2, SMPD2, PPIL6, MTCP1, CMC4, BRCC3, VDAC2, HPN, GPD1L, DNAJC10, CCNL2, CABLES2, SYN1, P2RX6, NUP133, MT2A, MRPL38, ADGRB3, TBL1XR1, RUVBL2, MAP3K6, GYS1, DYNC2I1,
ZNF517, SMAD7, REPIN1, MCM9, LYPLAL1, MIDEAS, KCNH1, UAP1, MRPL15, MISO1, SEC31A, ERLIN1, CLK1, ADGRL1, ZBTB35, SP4, ETV3, ZBTB2, TEF, PXK, HNRNPH1, POFUT4, COQ2, SUCO, NDUFAF6,
HINT1, FAM162A, MIX23, ATP11B, AGPS, UBAP2L, NSD3, INAFM2, HSF4, CREM, LTAP1, WDTC1, LRWD1, GTF2IRD2B, EHD1, DCAKD, ALKBH4, ZDHHC18, NRF1, NOXA1, NEK7, CDK17, PIP4P2, HNRNPR, ARF4,
SYNGR2, MED26, KIF22, ZYG11A, SPINK4, SLC66A1, FBXO4, AKR7A2, SH3BGR, LCA5L, ZMIZ2, EFCAB14, BOD1L1, ZNF436, USP4, TAF1B, SLC45A1, ABHD16A, SPATS2, SMARCD2, MIOS, KANSL1, ELK4, ZCCHC3, ZBTB4,
USP45, RNF145, POLR2A, METTL8, DCAF17, WASHC2C, SPAG5, PRDX2, NDUFAB1, LRBA, HEATR5A, GZF1, CCNDBP1, PRKAG1, POGK, MRTO4, GPAT4, EMC1, CUTA, TMEM179B, SLC20A1, PARD6B, MLLT11, CDC42SE1, TMEM44,
SF3A2, PLEKHJ1, EPC1, ECI1, CEBPG, TOB2, FAM20B, TXNDC11, TFAM, MEAF6, BNIP3L, SELENOS, RUFY2, HNRNPLL, HEBP2, ACY1, ZNF800, WEE1, WDR70, SNX12, SLC25A5, POLG2, NIPBL, HCFC2, GLT8D2,
EEF1AKMT2, DMTF1, DGAT1, CLTB, CASTOR2, SIPA1, PIM1, NDUFB10, FNIP2, NDST2, ITPRID2, ZFYVE9, RRP1B, RBM34, PAQR3, HSF2BP, GATA1, FRG1, FAM114A1, ARHGAP22, ADSS2, VPS11, TRIM58, TMEM87B, SLC25A10,
LNPEP, KIF1B, HLCS, TFB2M, MCRIP1, FHIP1B, CNST, TTC33, PARP16, MRPS15, MOSPD3, GFPT1, PRR7, PIP4K2C, ELL, EIF3M, ACTR3, TANGO2, SENP8, MYO9A, HDAC1, DNMT3B, ZGPAT, USP28, VMA12,
SLC25A12, PRC1, POLDIP2, PKN2, MRPL45, MAP2K1, GPAT3, GOT2, ARFRP1, UBE2H, H3-3A, FAM219B, CACYBP, SLC66A3, OPN3, GNA13, EZR, CHML, CCDC9, POLD1, CXorf38, CC2D1B, ANKRD39, ZNF692, TRIM37
